# beta thalassemia

Organism: Mus musculus
Source: Alliance of Genome Resources disease annotations
Evidence codes: IEA electronic annotation; TAS traceable author statement

A thalassemia characterized by the reduced or absent synthesis of the beta globin chains of hemoglobin.

Associated genes (29):
- Klf1 (Kruppel-like transcription factor 1 (erythroid)): implicated, TAS (Klf1<tm1Sho>) PMID:7753195
- Gstt1 (glutathione S-transferase, theta 1): implicated via orthology, IEA based on GSTT1 (Hsa)
- Pon1 (paraoxonase 1): marker via orthology, IEA based on PON1 (Hsa)
- Il6 (interleukin 6): marker via orthology, IEA based on IL6 (Hsa)
- Apob (apolipoprotein B): marker via orthology, IEA based on APOB (Hsa)
- Hbb-bt (hemoglobin, beta adult t chain): implicated via orthology, IEA based on HBB (Hsa)
- Hbb (hemoglobin beta chain complex): implicated, TAS (Hbb<d3th>) PMID:6313205; TAS (Hbb<tm1Unc>) PMID:8475058
- Hbb-bh2 (hemoglobin beta, bh2): implicated via orthology, IEA based on HBB (Hsa)
- Il1a (interleukin 1 alpha): marker via orthology, IEA based on IL1A (Hsa)
- Hbb-bs (hemoglobin, beta adult s chain): implicated via orthology, IEA based on HBB (Hsa)
- Apoe (apolipoprotein E): marker via orthology, IEA based on APOE (Hsa)
- Tert (telomerase reverse transcriptase): marker via orthology, IEA based on TERT (Hsa)
- Hp (haptoglobin): marker via orthology, IEA based on HP (Hsa)
- Gata1 (GATA binding protein 1): implicated via orthology, IEA based on GATA1 (Hsa)
- Cfb (complement factor B): marker via orthology, IEA based on CFB (Hsa)
- Hbb-b1 (hemoglobin, beta adult major chain): implicated, TAS (Hbb-b1<MommeD7>) PMID:23040355; TAS (Hbb-b1<Rbc13>) PMID:23040355 | implicated via orthology, IEA based on HBB (Hsa)
- Hfe (homeostatic iron regulator): implicated via orthology, IEA based on HFE (Hsa)
- Gsr (glutathione reductase): marker via orthology, IEA based on GSR (Hsa)
- Hamp (hepcidin antimicrobial peptide): marker via orthology, IEA based on HAMP (Hsa)
- Bcl11a (BCL11 transcription factor A): implicated via orthology, IEA based on BCL11A (Hsa)
- Rr320: implicated, TAS (Rr320<tm2Mkg>) PMID:7557375; TAS (Rr320<tm1.1Mkg>) PMID:10882079
- H2-Ab1 (histocompatibility 2, class II antigen A, beta 1): implicated via orthology, IEA based on HLA-DQB1 (Hsa)
- Hbs1l (Hbs1-like (S. cerevisiae)): implicated via orthology, IEA based on HBS1L (Hsa)
- Col1a1 (collagen, type I, alpha 1): implicated via orthology, IEA based on COL1A1 (Hsa)
- Hamp2 (hepcidin antimicrobial peptide 2): marker via orthology, IEA based on HAMP (Hsa)
- Gh (growth hormone): implicated via orthology, IEA based on GH1 (Hsa)
- Igfbp3 (insulin-like growth factor binding protein 3): marker via orthology, IEA based on IGFBP3 (Hsa)
- Hbb-b2 (hemoglobin, beta adult minor chain): implicated via orthology, IEA based on HBB (Hsa)
- Tnf (tumor necrosis factor): implicated via orthology, IEA based on TNF (Hsa)

Further genes annotated to more specific terms (4):
Hbb-bh0, Ins1, Ins2, Hbb-bh1

Identifier: DOID:12241
Synonyms: Beta-thalassemia, lermontov type; beta thalassemias; beta Type Microcytemia; beta Type Microcytemias; beta Type Thalassemia; beta Type Thalassemias
Parent terms: is a thalassemia
Child terms with annotated genes: autosomal dominant beta thalassemia (5); beta-thalassemia major (3); delta beta-thalassemia (7); X-linked thrombocytopenia with beta-thalassemia (1)
